# double-strand break repair via alternative nonhomologous end joining (GO:0097681)

Organism: Homo sapiens
Source: miEAA, GO Annotations indirect mature

microRNAs (86):
- hsa-miR-101-5p
- hsa-miR-106b-5p
- hsa-miR-1200
- hsa-miR-129-5p
- hsa-miR-1295b-5p
- hsa-miR-1307-3p
- hsa-miR-1324
- hsa-miR-150-5p
- hsa-miR-17-5p
- hsa-miR-1912-3p
- hsa-miR-192-5p
- hsa-miR-193b-3p
- hsa-miR-194-3p
- hsa-miR-1976
- hsa-miR-20a-5p
- hsa-miR-20b-5p
- hsa-miR-214-3p
- hsa-miR-215-3p
- hsa-miR-218-5p
- hsa-miR-25-3p
- hsa-miR-299-5p
- hsa-miR-30c-5p
- hsa-miR-3130-5p
- hsa-miR-3190-3p
- hsa-miR-32-5p
- hsa-miR-3615
- hsa-miR-3619-5p
- hsa-miR-363-3p
- hsa-miR-367-3p
- hsa-miR-3670
- hsa-miR-3672
- hsa-miR-4252
- hsa-miR-4279
- hsa-miR-4291
- hsa-miR-4324
- hsa-miR-4482-5p
- hsa-miR-4491
- hsa-miR-4519
- hsa-miR-4634
- hsa-miR-4638-5p
- hsa-miR-4654
- hsa-miR-4657
- hsa-miR-4659a-3p
- hsa-miR-4659b-3p
- hsa-miR-4661-5p
- hsa-miR-4672
- hsa-miR-4722-3p
- hsa-miR-4769-5p
- hsa-miR-4793-3p
- hsa-miR-4794
- hsa-miR-500a-3p
- hsa-miR-500b-3p
- hsa-miR-508-5p
- hsa-miR-5089-5p
- hsa-miR-519d-3p
- hsa-miR-544b
- hsa-miR-5591-3p
- hsa-miR-5683
- hsa-miR-576-3p
- hsa-miR-619-5p
- hsa-miR-6506-5p
- hsa-miR-6511b-5p
- hsa-miR-6512-3p
- hsa-miR-6513-3p
- hsa-miR-664a-5p
- hsa-miR-6716-5p
- hsa-miR-6720-5p
- hsa-miR-6727-3p
- hsa-miR-6741-3p
- hsa-miR-6747-3p
- hsa-miR-6768-5p
- hsa-miR-6773-3p
- hsa-miR-6811-5p
- hsa-miR-6833-5p
- hsa-miR-6849-3p
- hsa-miR-6864-3p
- hsa-miR-6875-3p
- hsa-miR-761
- hsa-miR-766-3p
- hsa-miR-7703
- hsa-miR-8055
- hsa-miR-8062
- hsa-miR-922
- hsa-miR-92a-3p
- hsa-miR-92b-3p
- hsa-miR-93-5p
